microRNA set: Rccd1
Species: Mus musculus
Database: miEAA, miRTarBase mature

microRNAs (7):
- mmu-miR-126a-5p
- mmu-miR-344d-3p
- mmu-miR-344e-3p
- mmu-miR-410-3p
- mmu-miR-466l-3p
- mmu-miR-500-3p
- mmu-miR-501-3p
